GOLGA8B (Homo sapiens): relations recorded in curated interaction databases

GOLGA8B interacts with BRCA1 (BioGRID) [PMID 32290274]; CDH1 (BioGRID) [PMID 25468996]; FMR1 (IntAct) [PMID 31413325]; HDLBP (BioGRID) [PMID 36244648]; RAF1 (BioGRID) [PMID 36244648]; YTHDC1 (BioGRID) [PMID 34048709].